# embryonic dorsal longitudinal glial cell

Organism: Drosophila melanogaster
Source: Alliance of Genome Resources curated wild-type expression

Embryonic interface glial cell that has its final (larval) position at the dorsal surface of the neuropil (Ito et al., 1995). There are usually four of these cells per hemineuromere in the late larva (Ito et al., 1995; Beckervordersandforth et al., 2008; Peco et al., 2016). Two of these are a sibling pair that will become larval astrocytes, the other two are siblings to the two ventral longitudinal glia, with one of these pairs becoming astrocytes and the other becoming ensheathing glia (Peco et al., 2016).

Genes expressed here (10):
- alrm (astrocytic leucine-rich repeat molecule): (dorsal closure stage, RNA in situ) PMID:18296030; (embryonic stage 16, RNA in situ) PMID:18296030; 5 more
- Dr (Drop): (embryonic stage 11, immunohistochemistry) PMID:18296030; (embryonic stage 10, immunohistochemistry) PMID:18296030; 7 more
- eEF1alpha1 (eukaryotic translation elongation factor 1 alpha 1): (embryonic stage 14, in situ reporter) PMID:18296030; (embryonic stage 15, in situ reporter) PMID:18296030; 1 more
- ftz (fushi tarazu): (dorsal closure stage, in situ reporter) PMID:18296030; (embryonic stage 15, in situ reporter) PMID:18296030; 11 more
- Gabat (gamma-aminobutyric acid transaminase): (embryonic stage 16, RNA in situ) PMID:18296030; (embryonic stage 13, RNA in situ) PMID:18296030; 2 more
- mirr (mirror): (embryonic stage 13, in situ reporter) PMID:18296030; (embryonic stage 16, in situ reporter) PMID:18296030; 2 more
- Nep4 (Neprilysin 4): (embryonic stage 15, RNA in situ) PMID:18296030; (embryonic stage 16, RNA in situ) PMID:18296030
- pros (prospero): (embryonic stage 12, immunohistochemistry) PMID:18296030; (embryonic stage 15, immunohistochemistry) PMID:18296030; 5 more
- rau (rau): (embryonic stage 11, RNA in situ) PMID:18296030; (embryonic stage 10, RNA in situ) PMID:18296030; 7 more
- zfh2 (Zn finger homeodomain 2): (embryonic stage 15, immunohistochemistry) PMID:18296030; (embryonic stage 16, immunohistochemistry) PMID:18296030; 2 more

Identifier: FBbt:00001312
Synonyms: A-LG; anterior LG; anterior longitudinal glial cell; D-IG; dorsal IG; dorsal interface glial cell
Parent terms: is a embryonic longitudinal glial cell
